GO term: regulation of synaptic vesicle fusion to presynaptic active zone membrane
Species: Mus musculus
Database: Gene Ontology annotations
Description: Any process that modulates the frequency, rate or extent of synaptic vesicle fusion to the presynaptic membrane.
Identifier: GO:0031630
Synonyms: regulation of synaptic vesicle fusion to pre-synaptic membrane; regulation of synaptic vesicle fusion to presynaptic membrane
Parent terms: is a regulation of vesicle fusion; is a regulation of synaptic vesicle membrane organization
Regulates: regulates synaptic vesicle fusion to presynaptic active zone membrane
Child terms with annotated genes: positive regulation of synaptic vesicle fusion to presynaptic active zone membrane (16); regulation of calcium-dependent activation of synaptic vesicle fusion (9)
Aspect: biological process
Evidence codes: IBA biological aspect of ancestor; IDA direct assay; IMP mutant phenotype

Genes annotated directly (7):
- Cplx1 (complexin 1): involved in, IDA (occurs in glutamatergic synapse; occurs in hippocampal formation) PMID:11163241; IMP (occurs in glutamatergic synapse; occurs in hippocampal formation) PMID:11163241; IBA
- Cplx2 (complexin 2): involved in, IDA (occurs in glutamatergic synapse; occurs in hippocampal formation) PMID:11163241; IMP (occurs in glutamatergic synapse; occurs in hippocampal formation) PMID:11163241; IBA
- Cplx3 (complexin 3): involved in, IDA (occurs in photoreceptor ribbon synapse) PMID:27239031; IMP (occurs in photoreceptor ribbon synapse) PMID:27239031; IBA
- Cplx4 (complexin 4): involved in, IBA
- Grik5 (glutamate receptor, ionotropic, kainate 5 (gamma 2)): acts upstream of or within, IMP (occurs in glutamatergic neuron; occurs in hippocampus CA3) PMID:12533602
- Rab3a (RAB3A, member RAS oncogene family): acts upstream of or within, IMP (occurs in embryo) PMID:11359932; IMP (occurs in diaphragm) PMID:11359932 | involved in, IDA (occurs in hippocampal formation) PMID:9194562; IMP (occurs in hippocampal neuron) PMID:9194562; IMP (occurs in hippocampal formation) PMID:9194562
- Vamp1 (vesicle-associated membrane protein 1): involved in, IDA (occurs in neuromuscular junction) PMID:21282288; IMP (occurs in neuromuscular junction) PMID:21282288

Further genes annotated to more specific terms (24):
Doc2b, Syt1, Rims2, Unc13a, Doc2a, Syt8, Prrt2, Erc1, Doc2g, Rims1, Rph3al, Syt5, Rph3a, Cacna1b, Rimbp2, Syt9, Vamp2, Stxbp1, Syt11, Syt4, Syt7, Syt13, Erc2, Syt2
